Gene group: Prickle planar cell polarity proteins (PRICKLE)
Species: Homo sapiens
Database: HGNC gene groups
Identifier: HGNC group 1184

Members (4):
PRICKLE1, PRICKLE2, PRICKLE3, PRICKLE4
